leukotriene metabolic process
Homo sapiens, Harmonizome dataset GO Biological Process Annotations 2023

The chemical reactions and pathways involving leukotriene, a pharmacologically active substance derived from a polyunsaturated fatty acid, such as arachidonic acid. (Gene Ontology, GO_0006691)

Link: http://amigo.geneontology.org/amigo/term/GO_0006691
Set type: biological process
Association: gene-biological process associations from curated gene annotations
Measurement: association by literature curation

Genes (21):
CYP4A11, PRG3, PLA2G4A, ABCC10, MGST3, CPA1, PLA2G5, DPEP2, LTC4S, PLA2G1B, MGST2, LTA4H, ABCC1, MAPKAPK2, PTGR1, CYP4F3, ALOX5AP, GGT1, ALOX12, ALOX5, CYP4F2
